# AMOT

Organism: Homo sapiens
Source: Harmonizome dataset Pathway Commons Protein-Protein Interactions
Set type: interacting protein
Association: protein-protein associations from low-throughput or high-throughput protein-protein interaction data
Measurement: association by data aggregation

angiomotin. This gene belongs to the motin family of angiostatin binding proteins characterized by conserved coiled-coil domains and C-terminal PDZ binding motifs. The encoded protein is expressed predominantly in endothelial cells of capillaries as well as larger vessels of the placenta where it may mediate the inhibitory effect of angiostatin on tube formation and the migration of endothelial cells toward growth factors during the formation of new blood vessels. Alternative splicing results in multiple transcript variants encoding different isoforms. [provided by RefSeq, Jul 2008] (NCBI Entrez Gene Database, 154796)

Genes (318):
NIPSNAP2, LONP2, PPP6R1, KPNA3, NYNRIN, STUB1, NEDD4, CEP76, RAD50, CPNE3, IPO11, FBXO45, TJP2, SIPA1L3, BMS1, WWOX, TEAD3, MIA3, TNRC6A, FASN, PRKCI, POLR1C, WDR6, COPS5, YWHAB,
RIF1, USP4, MAP3K5, RASSF5, PTPN14, ACTB, PARD3, STK38L, PIBF1, VASP, RADIL, NEDD4L, CPVL, UTRN, PTPN13, CCP110, OSBPL9, MYCBP2, USP42, PPP1CA, YWHAZ, CLIP1, RAPGEF6, APP, TCEAL4,
HSPB1, POLR1A, NINL, CS, UIMC1, HELZ, BAIAP2L1, GIGYF1, CA2, ANKRD28, PCM1, TMOD1, EPB41L2, YTHDC2, FUBP3, SPRYD3, SOCS6, GFPT1, LRRC47, HSPA7, PPP1R13B, WWC1, AURKB, LIN7A, MRPS35,
STXBP4, AGL, PPP6R2, KIAA0930, PLEKHG1, HSPA6, DNAJA3, NOTCH2, YBX1, FLCN, RAB35, KCTD6, ALG13, CEP250, HYOU1, HSPA5, RIOX1, ZNF24, MYBPC1, PDZD11, TP53BP2, NUDT21, GIGYF2, STIM1, TP53,
TUBGCP2, SRRM2, USP11, PRKAA1, HSP90AB1, ENTR1, ATAD3A, MRPS26, PRKN, CCDC138, LIN7C, TRIP12, KIF7, GLMN, FOXK1, KIAA0753, LRCH2, ALMS1, ANKRD52, CTNNB1, SNTB1, KEAP1, MYO6, MYOM3, PATJ,
DFFA, NET1, HAUS2, PLG, RASSF8, IGF2BP2, HNF4A, CGN, EIF4ENIF1, HERC2, CUL3, RAPGEF2, CSPP1, NIPSNAP1, LRCH1, HSPH1, CCDC85C, THRA, MPHOSPH9, SIPA1L2, DLG1, ATP5F1A, CAPN3, MAST3, ARHGAP17,
USP7, MRPS21, TBKBP1, CPEB4, KIFBP, SART3, MOB2, FOXK2, MAP3K6, SIPA1L1, KIAA1549, TJP1, SSX2IP, STK4, PHLDB1, MYH9, ATP5IF1, PRKAA2, YAP1, TNRC6B, IVNS1ABP, HSPA4L, WWTR1, PLEKHA5, LZTS2,
UBC, LATS1, CEP85, ECPAS, MRE11, ULK1, CYLD, MAGI1, USP54, DST, PLEKHA7, GTSE1, FNIP1, NF2, EPB41L3, CEP152, BASP1, PUM1, ITCH, AMOTL2, PIK3C2A, RB1CC1, OTUD1, ERP44, TCHP,
PLRG1, DNAJB6, MOB1A, ATAD3B, MIPOL1, FARSA, MPDZ, SH3PXD2A, XPR1, NCKAP5L, TTN, BTRC, YWHAQ, LATS2, STIM2, MLH1, TCEAL1, PPP6C, YWHAH, FBXL16, POLR2E, RBM15, SPICE1, ANAPC1, YWHAE,
HSPA1B, CPAP, LNX2, SORBS1, HSPB8, CEP192, ACTA1, CEP170B, AHCYL1, SAV1, PRKAB2, PALS1, WBP2, CEP72, DCAF1, NOTCH1, HDAC6, DOCK7, PPFIA1, PRKAG2, PHLDB2, OSBPL10, DIMT1, TEX10, CNTROB,
UNK, SCLT1, FBXO6, FBXW11, JCAD, MCMBP, LIMD1, MAPK3, BUB3, NIN, TBK1, DYNLL2, FLOT1, SMC1A, RAE1, ANKRD44, EIF4B, OFD1, PARS2, YWHAG, MLF2, NUP153, NCKIPSD, PDLIM7, CDK2,
SNTB2, MPP7, ACAD11, CDC27, HSPA1L, AFDN, DYNLL1, KIAA1671, DOCK8, ANKRD26, PKN2, NME7, GYG1, BAG3, PAK4, WDR18, POLR1B, DOCK6, RANBP9, PRKAG1, HSPA4, TCEAL2, STK3, SEC16A, MRPS14,
PGAM5, SEC61A1, AMOTL1, STOML2, PLEKHA1, LRCH3, FECH, GRIP1, GYS1, KIRREL1, MRPS31, MRPS34, MYBPC2, PKP4, NHERF2, PIK3CG, CDKN1A, XIAP

Link: http://www.ncbi.nlm.nih.gov/gene/154796
